Organism: Homo sapiens
Source: ChEA3 tissue library, breast
Content: genes co-expressed with the factor in samples of this tissue

Co-expressed genes (300):
LZTS2, RING1, TSC2, SIX5, PIGQ, TNK2, TAF1C, ZNF865, PLXNB3, SNAPC4, PLEKHH3, SYMPK, TNRC18, RHBDF1, RHPN1, PKD1P6, TMEM259, DMPK, PAK4, WDR24, RHOT2, CLCN7, INTS1, PRR36, SGSM2,
CUL7, SCAMP4, SPPL2B, NCKAP5L, PLXNB2, ANAPC2, ATN1, NEURL4, PIP5K1C, PPP1R16A, RUSF1, PTOV1, ATP13A1, CAMSAP3, ARVCF, ZC3H3, TELO2, VPS9D1, ACAP3, FASTK, CAPN15, MED25, HGS, KMT2B, EPS8L1,
SGSM3, HIP1R, GRAMD1A, SCAF1, CTBP1, ZNF205, PKD1, LZTR1, PRSS22, MAPK8IP3, FZR1, CLASRP, DUSP8, CNKSR1, POLRMT, ATF6B, EFS, FAAP100, E4F1, LTBP3, GAA, UBALD1, SF3A2, PIDD1, EHMT2,
NCOR2, IDUA, MIB2, PPP1R12C, CRIP2, LRCH4, HDAC10, LAMA5, AP1G2, FKBP8, CPSF1, HSF1, SKIC2, CEP170B, SBNO2, AGRN, ATG4B, CIC, EML3, INPPL1, WBP1, PLXNB1, ZNF213, TBC1D17, WDR6,
MGRN1, PPIL2, RABEP2, SUPT5H, NFIC, BAG6, PTPN23, AMDHD2, ARHGEF17, TRMT2A, DGKQ, TUBGCP6, CAPN10, OBSL1, MAN2C1, NUMA1, FIZ1, NOXA1, WASH2P, PICK1, ZNF316, ARFGAP1, MAP1S, CACNB3, SHC2,
TLE2, TYK2, DGKZ, ZMIZ2, APBB3, ZNF76, NPDC1, MAU2, C1orf159, FOXP4, PEX6, ARHGAP39, PNKP, EVPL, SHARPIN, SYVN1, EPS8L2, IGSF9, PPARD, WASH7P, TMEM175, B4GALNT4, FHIP2B, MAP3K11, MAFK,
AC138969.4, SGSH, RTEL1-TNFRSF6B, TESK1, TOP3B, TAF6L, DVL3, ZBTB7B, ZNF692, DHX34, GLI4, ZNF598, RNF31, PRR12, METTL25B, DCAF15, RFNG, PKD1P1, CAMTA2, CRACR2B, SCRIB, RGL2, WDR90, CDC42BPG, LMF2,
RAB40C, MROH1, PPP1R13L, SCAP, DDR1, BTBD2, MAP3K6, STRN4, SAMD4B, ARHGAP33, SCRN2, SAMD10, PPAN-P2RY11, PHRF1, CUL9, BICDL2, KCTD13, FBRSL1, LRP3, RP11-1212A22.1, GGA1, HDAC7, ARHGEF10L, TBC1D10B, SLC38A10,
TP53I13, PILRB, MTSS2, ZSWIM4, CABIN1, USP21, RP11-514P8.6, NHSL3, ZSCAN18, HSF4, XAB2, IRF2BP1, EDC4, MYO15B, MTA1, TMEM94, SH3GLB2, ANKS3, AKAP17A, MZF1, ZNF467, GLIS2, PCED1A, MAP2K7, TP53I11,
AKAP8L, FHOD1, TECPR1, ENKD1, CACFD1, NBEAL2, CHKB-CPT1B, HDAC6, ASCC2, ABHD17A, PFKL, ANO8, ZER1, AGAP6, MEN1, NISCH, NPIPA1, GPS1, ZFTRAF1, WDR13, TAB1, GPAA1, CHTF18, RAB11FIP3, SLC75A1,
FBXO46, INPP5E, D2HGDH, FBXL19, LEMD2, TMEM86B, BRF1, MYL5, NPIPB3, KIFC2, ANKRD11, PRRC2A, PNPLA7, SLC26A1, AGAP3, FAAH, REPIN1, ADGRL1, CICP14, ASAP3, MT-ND5, FAM157A, WDTC1, TRABD, SLC25A29,
SLC2A4RG, CFAP410, PGAP6, AGAP9, MBD6, RABL6, ZNF444, FAM234A, SLC39A13, MED16, ARRDC1, FBXW5, NRBP2, TSPOAP1, FCSK, CEP131, FBXW4, ZDHHC1, MIER2, IL17RC, TAFAZZIN, PPP1R37, MAST2, STK25, STAT6

Transcription factor: TEAD3 (TEA domain transcription factor 3)
